Organism: Mus musculus
Source: miEAA, GO Annotations indirect mature

microRNAs (71):
mmu-miR-466e-5p mmu-miR-493-3p mmu-miR-376c-3p mmu-miR-5133 mmu-let-7b-5p mmu-miR-669f-3p mmu-miR-324-3p mmu-miR-511-3p mmu-miR-3473c mmu-miR-5112 mmu-miR-5101 mmu-miR-466d-3p mmu-miR-3106-5p mmu-miR-301b-3p mmu-miR-5114 mmu-miR-425-5p mmu-miR-122-5p mmu-miR-3961 mmu-miR-297c-5p mmu-miR-466h-5p mmu-miR-181a-5p mmu-miR-466j mmu-miR-690 mmu-miR-1912-3p mmu-miR-129-5p
mmu-miR-467g mmu-miR-466m-5p mmu-miR-466a-3p mmu-miR-539-5p mmu-miR-706 mmu-miR-546 mmu-miR-136-5p mmu-miR-182-5p mmu-miR-3103-3p mmu-miR-24-3p mmu-miR-3475-3p mmu-miR-5098 mmu-miR-466p-5p mmu-miR-1187 mmu-miR-466i-3p mmu-miR-362-3p mmu-miR-1903 mmu-miR-149-5p mmu-miR-665-3p mmu-miR-758-3p mmu-miR-188-5p mmu-miR-15a-5p mmu-miR-26a-5p mmu-miR-466n-3p mmu-miR-686
mmu-miR-466a-5p mmu-miR-669m-5p mmu-miR-329-3p mmu-miR-139-5p mmu-miR-466n-5p mmu-miR-96-5p mmu-miR-297b-5p mmu-miR-297a-5p mmu-miR-30e-5p mmu-miR-34b-5p mmu-miR-1943-5p mmu-miR-194-5p mmu-miR-9-5p mmu-miR-1198-5p mmu-miR-669m-3p mmu-miR-541-5p mmu-miR-3089-5p mmu-miR-203-5p mmu-miR-466e-3p mmu-miR-297b-3p mmu-miR-17-5p

microRNA set: neurotransmitter receptor activity (GO:0030594)
